# ZNF543 (zinc finger protein 543)

Organism: Homo sapiens
Source: ChEA3 tissue library, innate immunity
Content: genes co-expressed with the factor in samples of this tissue

Co-expressed genes (300):
LNPEP, CDKAL1, FRYL, SMU1, ZNF680, PARGP1, KDM5A, SLC60A2, RALGAPA1, POLK, PPP1R12A, NUGGC, USP37, RP11-449H3.3, ZNF100, DNAH12, ZNF468, ZNF761, ZNF430, SRBD1, ZNF124, AL513412.1, NUP88, AKAP19, DOP1A,
RP11-1070B7.3, GSTCD, ZFAND1, DNAJC16, AL109923.1, SLC25A51, ZNF551, SPTLC1, ZNF724, ZRANB3, GTF2H2C, SMIM14, RBBP5, ZNF805, BAG4, KPNA6, EPB41, ZNF836, TCEANC, BIRC6, INVS, ELF2, MCPH1, FANCM, ZNF451,
ZNF718, RSBN1L, FBXL4, MIA2, PRR14L, ZNF417, GTPBP10, MFAP3, TRAPPC2, CMTR2, RSRC1, RAD1, POMK, THUMPD1, ZNF570, LTN1, ZNF675, PEX13, ZNF557, ZNF236, PALS2, SCLT1, ZNF567, IFNLR1, ZNF773,
TTC27, GNL3L, ZNF525, CEP44, CPSF2, NARS2, NEK4, NUP43, CRLF3, ZNF490, TMEM210, TMPPE, LMNTD1, ITCH, RAD9B, ZNF141, ZNF772, COX18, CASP8AP2, RP11-1023L17.1, CLECL1, SEC23A, AQR, SETX, GTF2H2,
NSFP1, MAN2A1, TOR1AIP2, ABHD18, ZFP37, ZNF544, ZNF555, AC013474.4, PIK3C2A, PCMTD1, TASL, DHFR2, EIF2S3, ZNF92, UBR1, ETNK1, ZNF699, NR2C1, STAG3L5P, BDP1, CDK13, BEND2, RAD52, USP25, ESCO1,
RP11-566K19.12, NHLRC2, ZNF426, BBS10, ATAD2B, SDAD1, AGAP13P, CLEC2D, DPP8, SPICE1, TPM3P1, ZNF549, RP11-483G21.3, ZNF813, ZNF780A, PPIL3, PLCG2, APPL1, ERCC4, ZNF486, HECTD1, MACC1, LRRD1, FRRS1, NRIP1,
ZNF253, MPP4, STAM2, P2RX5, ERCC6L2, RP11-252A24.2, ZNF75D, RP11-524L6.2, ZNF766, ZNF8, ATP7A, KRABD5, PRPF40A, RP11-365F18.3, PRORP, PUS7L, REXO1L3P, LRRC2, LSM12P1, TSPYL1, EXOC2, TMEM235, OSBPL10, CDKL1, ZNF215,
ZNF669, ZNRF2P1, SUZ12P1, INPP5B, CEP57L1, SPAAR, RP11-717K11.2, ZNF254, ZNF280D, RAPGEF6, KNOP1, DENND6A, ZNF568, SIKE1, CPLANE1, RC3H2, RO60, GAPVD1, ZNF484, EDRF1, ASCC1, ACAP2, IKZF2, ZNF610, TLR10,
POU5F2, ZNF225, NICN1, ARHGEF3, INTS6, RP11-697N18.3, CSNK1G1, CTSLP2, AC007560.1, SHOC2, DBR1, ZNF264, AC078899.1, SNX13, ADD3, PVRIG, AC012454.4, DDX50, AC009967.3, SCML4, ZNF714, NDUFS1, ZNF845, CDC42SE2, FYTTD1,
ZNF790, DPH6, CLXN, STEEP1, NUAK2, NRSN1, PAPOLG, MPHOSPH9, TNFRSF13C, FAM135A, CDK17, UTP23, ICE2, ASCC3, ZNF681, CREB1, BTAF1, B3GALNT2, TBCK, SP3, ZNF841, ZNF250, RP11-177N22.2, SKIC3, MIGA1,
ZNF273, ST6GAL1, KCTD19, TERB1, STAP1, LRIG2, XRCC5, TOX4, ZNF627, ST7L, ZNF148, SPECC1L-ADORA2A, ZNF510, SUDS3, GNE, TBC1D31, YME1L1, IQCB1, ZNF91, KCTD18, FRMPD3, POU5F1B, TUT4, RP11-1109M24.14, AC009487.6,
GPR18, RIMBP3C, WAPL, AC019109.1, AIRIM, NOC3L, POFUT3, ZNF227, PWWP2A, WDR44, VPS13B, SLC33A1, RP11-849H4.2, IMPG2, GEMIN2, RP5-1000K24.2, TLR9, KIAA0586, TAF2, SSX5, TMEM154, TMF1, UGT2B7, TMED8, REST
